Factor: NR5A1 (nuclear receptor subfamily 5 group A member 1)
Species: Homo sapiens
Database: ChIP-Atlas target genes
Method: ChIP-seq peaks within 1 kb of the transcription start site, averaged over public experiments; at most 1,000 genes are listed

Genes ranked by mean peak score (999):
NPAS4, MTRNR2L2, MTRNR2L8, ATP5MC3, TRIM74, MRPL4, STN1, TWF2, XKR7, RGPD2, RGPD1, SH2B1, TMEM202, PCK1, DAGLB, UCKL1, CX3CL1, TRIM50, C3, AIFM2, NDUFAF5, ESF1, LCK, UMPS, C4BPB,
SPATA1, ZNF747, NEURL2, CTSA, NRSN2, LCAT, OLFM1, NRL, DGKD, DCAF11, COMT, NIPAL2, UGT2A3, AP5S1, IQSEC3, SIRT5, ISOC2, NFE2L2, NLRC4, SDHD, F2, IL7, ETV4, ZNF527, SMAD7,
PRKCZ, UBOX5, FASTKD5, EEF1B2, RXFP4, GREB1, ALKBH7, ARFGAP2, MOGAT3, SH3PXD2A, TNFSF4, HPCAL1, ACADM, AKAP1, KPNA7, CYCS, MYL5, ATP5ME, SERPINE1, DNAJC11, TCIRG1, MRPL48, TMEM161B, CYP7A1, SFXN1,
C6orf136, ZNF764, EXOC3L4, PCNX3, C11orf91, SEPTIN9, GLT8D1, PPCDC, SOWAHD, DPP8, NR0B2, PTK6, RHBDD1, STAT3, TRAF4, HTR5A, RRP9, PARP3, TNRC6B, TSC1, GFI1B, SLC25A6, SELENOP, IL1RN, FRMD3,
INTS10, DNAH7, PSME3, TPRN, ITIH3, FOXA2, ARRB1, MYO18A, LRRC25, IRS1, GCKR, ZFAND5, DEAF1, HSPA9, COMTD1, CLUL1, SMU1, TRUB1, NUDT3, ZNF446, OXNAD1, DPH3, ZNF444, SERPINF1, EPS8L2,
MAOB, MSANTD4, HRG, DUSP9, MED26, MAFK, ATP5F1B, FAHD2A, PCGF5, NIPSNAP1, ADRM1, REXO5, ERI2, ZBTB49, RAB37, LYAR, NR1H3, ACP2, ZNF770, GALK1, DMTN, PWWP2B, ARHGAP4, BDH1, ABHD14B,
COX8A, GDI2, ZNF787, CPT2, KRABD2, ANKRD28, ABAT, NDUFS7, PGLYRP2, PALM3, EXOSC4, NHLRC1, GGT1, AGMAT, KIFC3, UROC1, FAM107B, PHB2, GPR3, FAABTP, ATP5MF-PTCD1, ATP5MF, ZNRF1, CHID1, HEATR5A,
UAP1, ATP5MG, FBLIM1, AMBP, RPS6KB2, P2RY8, MLYCD, EPHA10, TYMSOS, TYMS, SERPIND1, TIMM13, RFT1, PLXNB3, CA2, AGT, MATCAP1, TEF, EEIG1, DIPK2A, ITFG2, EGLN2, PPIA, NAGLU, SLC45A4,
SMIM12, NEK3, ISOC1, SHPRH, STEAP1, RAB17, ZFYVE16, DUS2, DDX28, UBAP2, CDK5RAP1, WDR36, ACSM1, AFG3L2, ACSS1, TRIQK, DNASE1, MICOS10-NBL1, MICOS10, KAT8, FCHO2, ALDH3A2, CELSR3, MTRNR2L9, CHMP6,
SLC2A14, TRMT11, PON3, LOC102724594, U2AF1, IL32, HPN, HADHB, HADHA, SLC2A6, CCS, CCDC87, ALDOC, DRC7, TMEM102, GINS1, H4C8, NFKBIA, LZTS3, CRKL, SRXN1, C1RL, EIF3K, CHKA, IFNGR1,
ETFDH, C4orf46, L1CAM, HTT, MPV17L, TACO1, RBM34, CIAO2A, F11, KNOP1, GTF3C3, SERPINA7, MXRA7, SLC2A11, CRCP, CAPRIN2, TTC16, PTRH1, NDUFS3, KBTBD4, INSR, VPS9D1, MUL1, CENPN, BRD1,
SLC39A14, RBCK1, MISO1, CHD2, ITPK1, GPT2, GDF7, AGXT, UPP1, ZNF687, NDUFA6, RAD23B, ACYP1, DDC, GAMT, BCAR1, MTRES1, FGA, ADGRG3, ACSL1, RSPH3, PERP, CASC3, DECR1, PDK4,
H3C3, H2BC3, THRAP3, EIF4H, SERTAD1, FDXACB1, CFAP68, SMG1, SLC38A9, KLHL36, OAT, NAT10, ANPEP, SERPINA10, NUDT21, FTCDNL1, TEX264, PRR5, MPV17L2, SOD2, ESRRA, ACAT2, CYP4F11, BLOC1S1, FGD4,
SHBG, SAT2, NT5E, CCNE1, PIM1, CCNB1IP1, PRDM10, CYTH1, PLEKHM3, ZSCAN29, ZC2HC1C, TUBGCP4, ZNF148, MRPS30, MACROH2A1, RPL34, POLR2H, SMIM1, AMER1, PDHX, APIP, AVEN, MDK, MAP2K7, ZNF341,
OSGIN1, GLRA1, MAN2C1, SETX, HSD17B11, TRNP1, SEMA4G, NARS1, AHCY, MMACHC, CCDC163, IGFALS, ATF1, SNX6, FCGR2A, LBX2, HAL, PRMT5, GSTM4, FAM43B, DNMT3A, TUBGCP3, TNFRSF12A, PPIF, NFE2L1,
SLC27A5, MST1, LAMTOR5, ITPKA, STAR, PSMC3IP, NEK6, MIDEAS, ADISSP, ZNF600, CHGB, EIF1B, TAPBPL, NDRG2, HPD, GEMIN2, AAR2, TJAP1, USP45, UNC5B, GTF2H2C, ZNF23, PHYH, CPPED1, CPLX2,
PANK3, APOC2, ELP5, CTDNEP1, NUDT7, KLHL32, SF3A3, CPVL, SDHA, CCDC127, KLF11, PDXK, UGT2B10, CES2, TRIP11, MED23, SCO2, TRIP4, TMEM184C, RRP7A, PPP6R3, NOP16, MSI2, IL1RAP, HIGD2A,
PTPA, CRAT, ZMAT5, UQCR10, OR52B6, INTS11, CPTP, STX16, RHOBTB3, NDUFA12, KDM4A, ATP6V0A2, UNC13D, OTUD4, TK1, SRSF4, SFXN5, MTX2, TMEM101, LARS2, COX5B, WDR74, ARHGEF3, ABHD14A-ACY1, ABHD14A,
TIGD1, EIF4E2, CSTF1, AURKA, FNDC4, SOX6, SMLR1, FRA10AC1, R3HCC1, SLC22A31, STX18, GTF2H2, ACSS2, SPTLC2, RPS7, MTF2, CLPX, ARLN, NOM1, BICC1, MYO1A, PRKACA, AK3, SPAG9, SAMM50,
PLTP, VPS13D, LAPTM4B, PDK1, IFNAR1, PAM16, FASTKD1, SOCS7, MGAT4A, LANCL1, CPS1, TARS1, NDUFB6, POLR2D, WDR82, SFXN4, RSRC1, TTC23L, ZC3H10, OGFOD1, CHAC2, ANO6, GDAP1L1, ZNF582, OPA1,
ARL2BP, MRPL36, HGFAC, NDUFAF4, FZD4, MTIF2, WDR24, TERT, SEC14L4, SWI5, CC2D1A, BRME1, VTA1, SIRT4, NMBR, MAMSTR, TSFM, H6PD, HSP90B1, GTF2H2C_2, TIMM22, SLC39A3, KGD4, GTF2IRD1, CACYBP,
SLC4A8, SAR1B, ZNF468, CDK9, ADAP1, A2M, ZNF28, UGGT1, PKM, MIEF1, SNRPB2, HMGN3, ARHGEF40, HBS1L, COMMD2, ANKS4B, JMJD1C, IPO4, DCP1A, TEFM, DENND2B, RWDD2B, ANXA4, AAK1, RNF213,
KANSL3, USP30, POLR3E, ZNF790, ZNF345, VPS26C, RCL1, CYB5B, H4C12, SLC24A1, LIG3, INTS14, MRPL44, GID8, DIDO1, XPO4, IER3IP1, DGAT1, TMCO6, FANCD2, IRF9, KLHL18, KIF9, BNIP1, MMP15,
NME1-NME2, NME1, CABLES2, TIGD2, SLC41A3, OXT, NUP50, NLRP12, COX6A1, NFILZ, RABGAP1L, REEP3, FAM193A, EGLN1, CLN8, PLEKHJ1, TTI2, LYPD2, DDX19A, CAAP1, RBM12, CPNE1, MAPRE1, APOB, CEP152,
ZNF607, PTCD3, POLR1A, INTS12, GSTCD, SCARA5, NUF2, TIMM10B, ATG4D, ARFIP2, UBA52, DIP2A, SH3BP4, ZNF878, TTC39B, MRS2, TMEM242, ACE2, MRPS2, FEM1B, PIERCE1, DDX1, ARSH, SULT1A1, MTRNR2L10,
CDKN2AIP, NIPSNAP2, ECH1, C19orf53, ORM1, METTL18, CCDC93, FIRRM, SLC39A10, ANTXR1, MRPL10, LRRC46, ZNF165, PAFAH2, PSD, POR, SST, SLC19A3, RILP, UBL7, MTFR1L, ZNF552, POLE4, CDKL4, KCNB1,
FAM117B, AQR, OBI1, SUPT7L, SLC4A1AP, NDUFB5, MRPL47, RBM45, MRPS31, COBLL1, TIMM17A, SDCBP2, BECN1, APOE, ZNF780A, STXBP3, EFHC1, PRRC1, CHD3, TANK, CRLS1, SSBP1, MTRNR2L1, LRIG2, BLTP3A,
IMMT, PANK1, WIPI1, PSMF1, SF3A2, IL13RA1, GOT2, PTGFRN, APOA1, THUMPD1, IBTK, USP19, LRRC73, RAB20, ZFYVE27, CYB5R4, ATXN7, ABT1, RAB5IF, NUP62CL, EFTUD2, DTD2, DNAAF6, DNAAF19, ACAD9,
SLC22A4, BUD13, COX16, DHRS4, ORM2, CLYBL, UPP2, SP140L, METTL17, AURKAIP1, SOX9, NOC3L, TATDN3, NSL1, SF3B6, LOC100129484, GOT1, FAM228B, TATDN1, NDUFB9, NDUFAF1, FTCD, CFLAR, AARS2, LEO1,
HSD17B4, TOP3B, THRA, MRPS10, CWC25, SERPINB6, P2RY2, MFF, C6orf89, ABCC6, MYSM1, NEK9, GSTO1, DHX16, SCOC, PHACTR4, TMEM230, MIA2, FAM114A1, DLC1, CLEC16A, CCNL1, MITD1, TMTC3, DELE1,
CEP290, JUNB, ZFP36L2, TUFM, NMT1, DCAKD, COQ10B, ZNG1E, RITA1, CD276, COIL, LONP2, ABCC11, TMEM37, PPIL3, NIF3L1, TTC31, NOL7, GPR107, SF3B5, GYG2, ZSCAN30, TM9SF4, NBR1, MLX,
CD7, TFRC, RRP15, GIPC2, GSPT1, SERPINA5, XRRA1, TNFRSF14, SPCS2, EPHX2, EPG5, COA6, RBBP5, FGG, ATP5MC1, VPS4A, GFM1, SEC23A, COX7A2, HMGN4, IREB2, TIMM44, GABARAP, CEP128, RCC1,
PPP1R26, FASTKD2, ZBTB45, SIKE1, NAA20, INTS5, TUT1, NOL12, CTDSP2, COMMD9, COA1, ZNF808, UBE4A, CCAR2, RBM28, IDH1, APOC3, RINT1, MIXL1, GALK2, EIF3CL, EIF3C, LRRC59, OS9, KIF22,
AP1AR, SLC7A6OS, REXO2, PRMT7, TTC32, PKP4, BMS1, MRPL58, CYP27A1, C1GALT1, FAM169A, RAD54L2, DMAC2, ZFAND3, RRN3, TCTN3, MICA, SLC35D2, MVB12A, MRPL53, GSTA4, ZNF2, SRSF11, LRRC40, C15orf61,
APBA3, ANKEF1, ZNF768, IFRD1, DHDDS, RNPC3, CLDN12, CCDC88A, MOK, MRPS23, CNOT6L, IFT38, CCR7, ZNF274, RBM25, EAPP, BLOC1S5, MRPS18C, HELQ, EIF1AD, DENND5A, CCDC59, BANF1, KHDRBS3, ZNG1C,
PATL1, ABHD3, MEST, BABAM1, PELATON, NEK2, WASHC2C, RILPL1, RBM18, MRRF, SLC25A21, ZNF684, NEDD9, CHCHD10, TACC1, SNRPE, IGSF1, HUS1, EEF2K, C1orf53, ZKSCAN1, SLC25A19, MERTK, ABCA5, ZNF853,
AP3S2, RANBP3, ARL14EP, TBC1D19, NIBAN2, TSLIG3B, POLDIP3, SMG8, PRKAR1A, NOXA1, CHST13, RPAP1, OSBP2, MTRF1L, H2AZ1, PANK2, MTARC2, KPNB1, USPL1, HMGB1, PRRG2, POLR3B, NOSIP, MOB4, CCDC174,
ZNF484, SUPT3H, SPATA17, SCAND1, MED17, GPATCH2, LPIN3, CCDC43, METTL23, JMJD6, ABHD16A, NUP35, WWP2, PGBD4, METTL24, EMC7, BORCS7, NXPH1, FAM227B, DTWD1, ARL6, ANGPTL8, TAMM41, SNAPC3, LHFPL5,
RTF2, MNAT1, KMO, S100A16, MMADHC, CMTR2, ZNF805, ZSCAN22, VNN3P, KRR1, COPG1, POLR1H, CTNNB1, CBFA2T2, ARHGAP24, ZNF234, PAQR4, KDM8, CHRFAM7A, CCDC107, BRF2, TXNL4B, SARM1, PLEKHA1, EXD2,
DHX38, COMMD1, EDC3, COQ7, CCNT1, ATG7, ZNF76, TVP23B, MRPL2, KLC4, TMPRSS3, SPPL2A, PPIP5K2, HEMK2, GIN1, DNAJC24, DCDC1, DCBLD1, ATP5MJ, SNX17, PTP4A1, NSUN6, NDUFC2-KCTD14, NDUFC2
